Organism: Homo sapiens
Source: Enrichr library BioPlex 2017
Set type: proteins that physically interact with the named protein or belong to its complex
Resource: http://bioplex.hms.harvard.edu/

Genes (11):
- BCOR (BCL6 corepressor)
- BMI1 (BMI1 proto-oncogene, polycomb ring finger)
- PCGF1 (polycomb group ring finger 1)
- PCGF2 (polycomb group ring finger 2)
- PCGF3 (polycomb group ring finger 3)
- PCGF6 (polycomb group ring finger 6)
- PHC1 (polyhomeotic homolog 1)
- PHC2 (polyhomeotic homolog 2)
- PHC3 (polyhomeotic homolog 3)
- RNF2 (ring finger protein 2)
- USP20 (ubiquitin specific peptidase 20)

Gene list: CBX7
